CENPF (Homo sapiens): relations recorded in curated interaction databases

CENPF interacts with ACER3 (BioGRID) [PMID 33961781]; ACTC1 (BioGRID) [PMID 30890647]; ALK (IntAct/BioGRID) [PMID 14968112, 35384245]; ANLN (BioGRID) [PMID 31586073]; APEX1 (BioGRID) [PMID 34079125]; ARRB2 (IntAct/BioGRID) [PMID 17620599]; ASF1A (BioGRID) [PMID 34079125]; BIRC3 (BioGRID) [PMID 30948266]; BRAP (HPRD) [PMID 9497340]; BRCA1 (BioGRID) [PMID 26831064, 29656893]; BRK1 (BioGRID) [PMID 33961781]; BUB1B (BioGRID) [PMID 35831314]; CBX4 (IntAct) [PMID 21282530]; CCDC33 (IntAct/BioGRID) [PMID 28514442, 33961781]; CCDC68 (IntAct/BioGRID) [PMID 26186194, 28514442, 33961781]; CDCA5 (IntAct/BioGRID) [PMID 26496610]; CDK1 (BioGRID) [PMID 28723232]; CDK5RAP2 (IntAct) [PMID 35709258]; CENPE (IntAct/HPRD) [PMID 9763420]; CENPU (IntAct/BioGRID) [PMID 26496610]; CEP63 (IntAct) [PMID 35709258]; CFTR (IntAct) [PMID 36012204]; CHMP2B (IntAct/HPRD) [PMID 16730941]; CIAO1 (BioGRID) [PMID 37689310]; CIT (BioGRID) [PMID 31586073].
CENPF interacts with COG6 (IntAct/BioGRID) [PMID 28514442]; COPS6 (IntAct/BioGRID) [PMID 21145461]; CTNNA1 (BioGRID) [PMID 34079125]; CUL3 (BioGRID) [PMID 35563538]; CUL4A (BioGRID) [PMID 32235678]; CUL7 (BioGRID) [PMID 24711643]; DISC1 (IntAct) [PMID 31413325]; DYRK1A (BioGRID) [PMID 30979931]; EGLN3 (BioGRID) [PMID 26972000]; ERP29 (IntAct/BioGRID) [PMID 30021884]; ESAM (IntAct/BioGRID) [PMID 28514442]; ESR2 (BioGRID) [PMID 29509190]; FAM167A (IntAct/BioGRID) [PMID 28514442]; FBXL5 (IntAct/BioGRID) [PMID 28514442]; FBXO38 (BioGRID) [PMID 30804394]; FHIP1B (IntAct) [PMID 34882091]; FNTA (BioGRID/HPRD) [PMID 10852915, 33961781]; FNTB (IntAct/BioGRID/HPRD) [PMID 10852915, 26186194, 28514442, 33961781]; G3BP1 (IntAct/BioGRID) [PMID 26496610]; GOPC (IntAct/BioGRID) [PMID 28514442, 33961781]; H1-0 (BioGRID) [PMID 35271311]; H1-1 (IntAct/BioGRID) [PMID 30021884]; H2BC21 (BioGRID) [PMID 35271311]; H4C1 (BioGRID) [PMID 30804502]; H4C11 (BioGRID) [PMID 30804502].
CENPF interacts with H4C12 (BioGRID) [PMID 30804502]; H4C13 (BioGRID) [PMID 30804502]; H4C14 (BioGRID) [PMID 30804502]; H4C15 (BioGRID) [PMID 30804502]; H4C16 (BioGRID) [PMID 30804502]; H4C2 (BioGRID) [PMID 30804502]; H4C3 (BioGRID) [PMID 30804502]; H4C4 (BioGRID) [PMID 30804502]; H4C5 (BioGRID) [PMID 30804502]; H4C6 (BioGRID) [PMID 30804502]; H4C8 (BioGRID) [PMID 30804502]; H4C9 (BioGRID) [PMID 30804502]; HDAC1 (BioGRID) [PMID 34709266]; HECW2 (BioGRID) [PMID 24163370]; IKBKG (IntAct/BioGRID) [PMID 28514442, 33961781]; JUN (IntAct) [PMID 25609649]; KDM1A (BioGRID) [PMID 34709266]; KIF14 (BioGRID) [PMID 31586073]; KPNA1 (BioGRID) [PMID 28723232]; KXD1 (BioGRID) [PMID 33961781]; LRRK2 (IntAct) [PMID 23075850]; MAGEA3 (BioGRID) [PMID 33961781]; MAP7D2 (IntAct/BioGRID) [PMID 28514442]; MAPRE3 (BioGRID) [PMID 34079125]; MKI67 (IntAct/BioGRID) [PMID 26949251].
CENPF interacts with MRFAP1L1 (BioGRID) [PMID 33961781]; MTCH2 (BioGRID) [PMID 32877691]; MTMR9 (BioGRID) [PMID 33961781]; MYC (IntAct/BioGRID) [PMID 26496610, 36424410]; MZT1 (IntAct/BioGRID) [PMID 26496610]; NANOG (BioGRID) [PMID 26687479]; NDE1 (IntAct) [PMID 17600710]; NDEL1 (IntAct/BioGRID) [PMID 17043677, 17600710, 31413325]; NEURL4 (IntAct) [PMID 29426014]; NFKBIA (IntAct/BioGRID) [PMID 26496610]; NPM1 (IntAct/BioGRID) [PMID 14968112]; NQO2 (BioGRID) [PMID 22939629]; NUP107 (IntAct/BioGRID/HPRD) [PMID 17363900]; NUP133 (IntAct/BioGRID/HPRD) [PMID 17363900, 35831314]; NUP153 (HPRD) [PMID 17363900]; OBSL1 (BioGRID) [PMID 24711643]; PAFAH1B1 (IntAct) [PMID 17600710]; PAFAH1B2 (IntAct) [PMID 26496610]; PHF21A (BioGRID) [PMID 34709266]; PHLPP1 (BioGRID) [PMID 33397691]; POLH (IntAct/BioGRID) [PMID 26496610]; PPP1R13B (BioGRID) [PMID 33961781]; PRC1 (BioGRID) [PMID 31586073]; RARA (BioGRID) [PMID 14968112]; RCOR1 (BioGRID) [PMID 34709266].
CENPF interacts with RDX (BioGRID) [PMID 34079125]; RHOT2 (BioGRID) [PMID 32877691]; RMDN3 (BioGRID) [PMID 32877691]; RNF123 (BioGRID) [PMID 29676528]; RNF166 (IntAct/BioGRID) [PMID 26186194, 28514442]; SEPTIN10 (BioGRID) [PMID 34079125]; SETD2 (IntAct/BioGRID) [PMID 30021884]; SIRT7 (BioGRID) [PMID 22586326]; SLC16A11 (IntAct) [PMID 28666119]; SLFN11 (BioGRID) [PMID 33536335]; SNAP25 (HPRD) [PMID 16672379]; SNCA (BioGRID) [PMID 36634849]; SVIL (BioGRID) [PMID 20309963]; SYCE1 (BioGRID) [PMID 33961781]; TCP10L (IntAct/BioGRID) [PMID 28514442, 33961781]; TERF1 (BioGRID) [PMID 20811636]; TERF2 (BioGRID) [PMID 20811636]; TIPARP (BioGRID) [PMID 35439318]; TMA16 (IntAct/BioGRID) [PMID 28514442]; TOP3B (BioGRID/HPRD) [PMID 11549288]; TRIM28 (BioGRID) [PMID 29955894]; TRIM67 (BioGRID) [PMID 36215168]; TSC22D1 (IntAct) [PMID 17353931]; TXLNA (BioGRID) [PMID 33961781]; VIRMA (BioGRID) [PMID 29507755].
CENPF interacts with WASF3 (IntAct/BioGRID) [PMID 28514442]; ZRANB1 (BioGRID) [PMID 35944360].